Set: GOBP_POSITIVE_REGULATION_OF_UBIQUITIN_PROTEIN_LIGASE_ACTIVITY
Species: Homo sapiens
Database: MSigDB 2026.2.Hs, GO biological process
Description: positive regulation of ubiquitin protein ligase activity
Exact source: GO:1904668

Members (5):
CDC14B CDC20 FZR1 UBE2C UBE2S
